Organism: Canis lupus familiaris
Source: Gene Ontology annotations
Aspect: biological process
Evidence codes: IEA electronic annotation

Genes annotated directly (1):
- SHTN1 (shootin 1): involved in, IEA

GO term: endoplasmic reticulum polarization
The endoplasmic reticulum organization process that results in the structure of the endoplasmic reticulum being oriented in the cell. Endoplasmic reticulum polarization serves as a mechanism to compartmentalize cellular activities and to establish cell polarity.
Identifier: GO:0061163
Synonyms: ER polarization
Parent terms: is a endoplasmic reticulum organization
